Gene set: MGST3
Species: Homo sapiens
Database: Harmonizome dataset Pathway Commons Protein-Protein Interactions
Description: microsomal glutathione S-transferase 3. This gene encodes a member of the MAPEG (Membrane Associated Proteins in Eicosanoid and Glutathione metabolism) protein family. Members of this family are involved in the production of leukotrienes and prostaglandin E, important mediators of inflammation. This gene encodes an enzyme which catalyzes the conjugation of leukotriene A4 and reduced glutathione to produce leukotriene C4. This enzyme also demonstrates glutathione-dependent peroxidase activity towards lipid hydroperoxides.[provided by RefSeq, May 2011] (NCBI Entrez Gene Database, 4259)
Link: http://www.ncbi.nlm.nih.gov/gene/4259
Set type: interacting protein
Association: protein-protein associations from low-throughput or high-throughput protein-protein interaction data
Measurement: association by data aggregation

Genes (36):
- ARL2 (ARF like GTPase 2)
- ATP6V1C1 (ATPase H+ transporting V1 subunit C1)
- BSG (basigin (Ok blood group))
- CHCHD4 (coiled-coil-helix-coiled-coil-helix domain containing 4)
- CYC1 (cytochrome c1)
- DNAJA1 (DnaJ heat shock protein family (Hsp40) member A1)
- DNAJA2 (DnaJ heat shock protein family (Hsp40) member A2)
- ELAVL1 (ELAV like RNA binding protein 1)
- F10 (coagulation factor X)
- FAM3C (FAM3 metabolism regulating signaling molecule C)
- FBLN1 (fibulin 1)
- HNF4A (hepatocyte nuclear factor 4 alpha)
- ICAM1 (intercellular adhesion molecule 1)
- MAIP1 (matrix AAA peptidase interacting protein 1)
- MAP7D1 (MAP7 domain containing 1)
- MRPL49 (mitochondrial ribosomal protein L49)
- MRPS26 (mitochondrial ribosomal protein S26)
- NDUFS4 (NADH:ubiquinone oxidoreductase subunit S4)
- NME2 (NME/NM23 nucleoside diphosphate kinase 2)
- NME2P1 (NME2 pseudogene 1)
- NRF1 (nuclear respiratory factor 1)
- ONECUT1 (one cut homeobox 1)
- PFDN1 (prefoldin subunit 1)
- PFDN2 (prefoldin subunit 2)
- PFDN5 (prefoldin subunit 5)
- PFDN6 (prefoldin subunit 6)
- PHGDH (phosphoglycerate dehydrogenase)
- RRAS2 (RAS related 2)
- SUMO2 (small ubiquitin like modifier 2)
- TBCD (tubulin folding cofactor D)
- TIMM50 (translocase of inner mitochondrial membrane 50)
- TUBB4B (tubulin beta 4B class IVb)
- UBC (ubiquitin C)
- VBP1 (VHL binding protein 1)
- VDAC3 (voltage dependent anion channel 3)
- ZMPSTE24 (zinc metallopeptidase STE24)
